Organism: Mus musculus
Source: Alliance of Genome Resources curated wild-type expression
Aspect: anatomical structure

Genes expressed here (94):
- Krt20 (keratin 20): (TS25, RNA in situ)
- Wnt11 (WNT family member 11): (TS25, RNA in situ)
- Lhx4 (LIM homeobox protein 4): (TS23, RNA in situ)
- Lhx8 (LIM homeobox protein 8): (TS23, RNA in situ)
- Ror1 (receptor tyrosine kinase-like orphan receptor 1): (TS25, RNA in situ)
- Tnnt3 (troponin T3, skeletal, fast): (TS27, RNA in situ)
- Adgre1 (adhesion G protein-coupled receptor E1): (TS25, RNA in situ)
- Acta1 (actin alpha 1, skeletal muscle): (TS27, RNA in situ)
- Ror2 (receptor tyrosine kinase-like orphan receptor 2): (TS25, RNA in situ)
- Fgf9 (fibroblast growth factor 9): (TS25, RNA in situ)
- Pitx2 (paired-like homeodomain transcription factor 2): (TS23, RNA in situ)
- Ing4 (inhibitor of growth family, member 4): (TS23, RNA in situ)
- Axin2 (axin 2): (TS25, RNA in situ) PMID:21936019
- Hoxd12 (homeobox D12): (TS23, RNA in situ)
- Sntg2 (syntrophin, gamma 2): (TS27, RNA in situ)
- Pms2 (PMS1 homolog2, mismatch repair system component): (TS25, RNA in situ) PMID:23920106
- Rtn2 (reticulon 2 (Z-band associated protein)): (TS23, RNA in situ)
- Dnmt3b (DNA methyltransferase 3B): (TS24, RNA in situ); (TS26, RNA in situ); 3 more
- Myog (myogenin): (TS23, RNA in situ)
- Ptk2 (PTK2 protein tyrosine kinase 2): (TS25, RNA in situ)
- Gata2 (GATA binding protein 2): (TS23, RNA in situ)
- Rac1 (Rac family small GTPase 1): (TS25, RNA in situ)
- Dnmt3a (DNA methyltransferase 3A): (TS26, RNA in situ); (TS27, RNA in situ); 3 more
- Wif1 (Wnt inhibitory factor 1): (TS27, RNA in situ); (TS28, RNA in situ); 4 more
- Ddr2 (discoidin domain receptor family, member 2): (TS25, RNA in situ)
- Lef1 (lymphoid enhancer binding factor 1): (TS25, RNA in situ) PMID:21936019; (TS28, RNA in situ)
- Tead2 (TEA domain family member 2): (TS23, RNA in situ)
- Wnt3a (WNT family member 3A): (TS25, RNA in situ); (TS28, RNA in situ)
- Rxrg (retinoid X receptor gamma): (TS23, RNA in situ)
- Wnt1 (WNT family member 1): (TS25, RNA in situ)
- Myl9 (myosin, light polypeptide 9, regulatory): (TS23, RNA in situ)
- Zfp27 (zinc finger protein 27): (TS23, RNA in situ)
- Satb1 (special AT-rich sequence binding protein 1): (TS23, RNA in situ)
- Etv1 (ets variant 1): (TS25, RNA in situ)
- Wnt2b (wingless-type MMTV integration siteWNT): (TS25, RNA in situ) PMID:21936019; (TS25, RNA in situ); 1 more
- Usf1 (upstream transcription factor 1): (TS23, RNA in situ)
- Upk3bl (uroplakin 3B-like): (TS23, RNA in situ)
- Six1 (sine oculis-related homeobox 1): (TS23, RNA in situ)
- Nfib (nuclear factor I/B): (TS23, RNA in situ)
- Tet1 (tet methylcytosine dioxygenase 1): (TS28, RNA in situ) PMID:23920106; (TS25, RNA in situ) PMID:23920106
- Actg2 (actin, gamma 2, smooth muscle, enteric): (TS25, RNA in situ)
- Ndrg2 (N-myc downstream regulated gene 2): (TS23, RNA in situ)
- Rtn4 (reticulon 4): (TS23, RNA in situ)
- Kit (Kit proto-oncogene receptor tyrosine kinase): (TS25, RNA in situ); (TS25, RNA in situ) PMID:21905163
- Cd24a (CD24a antigen): (TS25, RNA in situ)
- Isl1 (ISL1 transcription factor, LIM/homeodomain): (TS23, RNA in situ)
- Sulf2 (sulfatase 2): (TS25, RNA in situ) PMID:23074159
- Osr1 (odd-skipped related transcription factor 1): (TS23, RNA in situ)
- Tbx4 (T-box 4): (TS23, RNA in situ)
- Pelo (pelota mRNA surveillance and ribosome rescue factor): (TS25, RNA in situ)
- Zfp318 (zinc finger protein 318): (TS23, RNA in situ)
- Mrps17 (mitochondrial ribosomal protein S17): (TS23, RNA in situ)
- Tet2 (tet methylcytosine dioxygenase 2): (TS28, RNA in situ) PMID:23920106; (TS25, RNA in situ) PMID:23920106
- Ldb3 (LIM domain binding 3): (TS27, RNA in situ)
- Dnmt1 (DNA methyltransferase 1): (TS24, RNA in situ); (TS25, RNA in situ); 5 more
- Tdg (thymine DNA glycosylase): (TS28, RNA in situ) PMID:23920106; (TS25, RNA in situ) PMID:23920106
- Elf2 (E74-like factor 2): (TS23, RNA in situ)
- Bmi1 (Bmi1 proto-oncogene, polycomb ring finger): (TS25, RNA in situ)
- Wnt2 (WNT family member 2): (TS25, RNA in situ)
- Amhr2 (anti-Mullerian hormone type 2 receptor): (TS25, RNA in situ); (TS25, RNA in situ) PMID:21905163
- Wdr77 (WD repeat domain 77): (TS25, RNA in situ)
- Tbx5 (T-box 5): (TS23, RNA in situ)
- Rxrb (retinoid X receptor beta): (TS23, RNA in situ)
- Ilf3 (interleukin enhancer binding factor 3): (TS25, RNA in situ)
- Tet3 (tet methylcytosine dioxygenase 3): (TS25, RNA in situ) PMID:23920106
- Kremen1 (kringle containing transmembrane protein 1): (TS25, RNA in situ)
- Sox10 (SRY (sex determining region Y)-box 10): (TS25, RNA in situ)
- Ebf3 (early B cell factor 3): (TS25, RNA in situ)
- Tmprss2 (transmembrane protease, serine 2): (TS25, RNA in situ)
- Acta2 (actin alpha 2, smooth muscle, aorta): (TS25, immunohistochemistry) PMID:21936019; (TS25, immunohistochemistry) PMID:25968320; 3 more
- Crabp1 (cellular retinoic acid binding protein I): (TS25, RNA in situ)
- Lrp5 (low density lipoprotein receptor-related protein 5): (TS28, RNA in situ); (TS25, RNA in situ)
- Esrrg (estrogen-related receptor gamma): (TS23, RNA in situ)
- Mbd4 (methyl-CpG binding domain protein 4): (TS25, RNA in situ) PMID:23920106
- Itga4 (integrin alpha 4): (TS25, RNA in situ)
- Smug1 (single-strand selective monofunctional uracil DNA glycosylase): (TS28, RNA in situ) PMID:23920106; (TS25, RNA in situ) PMID:23920106
- Apobec3 (apolipoprotein B mRNA editing enzyme, catalytic polypeptide 3): (TS25, RNA in situ) PMID:23920106
- Hoxb13 (homeobox B13): (TS23, RNA in situ)
- Sulf1 (sulfatase 1): (TS25, RNA in situ) PMID:23074159
- Tnnc2 (troponin C2, fast): (TS27, RNA in situ)
- Sqstm1 (sequestosome 1): (TS23, RNA in situ)
- Ctnnb1 (catenin beta 1): (TS28, immunohistochemistry) PMID:21936019; (TS25, immunohistochemistry) PMID:21936019
- Zeb2 (zinc finger E-box binding homeobox 2): (TS25, RNA in situ)
- Mif (macrophage migration inhibitory factor (glycosylation-inhibiting factor)): (TS25, RNA in situ)
- Rnf187 (ring finger protein 187): (TS25, RNA in situ)
- Six6 (sine oculis-related homeobox 6): (TS23, RNA in situ)
- Hs6st2 (heparan sulfate 6-O-sulfotransferase 2): (TS25, RNA in situ) PMID:23074159
- Meis1 (Meis homeobox 1): (TS23, RNA in situ)
- Wnt9a (WNT family member 9A): (TS25, RNA in situ); (TS28, RNA in situ)
- Myf5 (myogenic factor 5): (TS23, RNA in situ)
- Kdm1a (lysine (K)-specific demethylase 1A): (TS28, RNA in situ); (TS27, RNA in situ); 4 more
- Rspo4 (R-spondin 4): (TS25, RNA in situ)
- Apobec2 (apolipoprotein B mRNA editing enzyme, catalytic polypeptide 2): (TS28, RNA in situ) PMID:23920106; (TS25, RNA in situ) PMID:23920106
- Cd44 (CD44 antigen): (TS25, RNA in situ)

Further genes annotated to more specific terms (4):
Zim1, Lrp6, Elf3, Sema3c

Structure: muscle layer of pelvic urethra of male
The muscle layer of pelvic urethra of male (muplur) (syn: muscularis propria of pelvic urethra of male) (TS:23-TS:28) is the thicker layer of smooth muscle towards the outside of the pelvic urethra. Subdivided into dorsal/ventral (to TS:27). Marked by proteins expressed by smooth muscle cells, such as smooth muscle alpha actin (Acta2).
Identifier: EMAPA:28709
Parent terms: is a male lower urogenital tract muscle; part of pelvic urethra of male
Child terms with annotated genes: muscle layer of ventral pelvic urethra of male (55); muscle layer of dorsal pelvic urethra of male (52)
